# DNA endonuclease activity, producing 5'-phosphomonoesters

Organism: Candida tropicalis MYA-3404
Source: Gene Ontology annotations
Aspect: molecular function
Evidence codes: IEA electronic annotation

Catalysis of the hydrolysis of ester linkages within deoxyribonucleic acids by creating internal breaks to yield 5'-phosphomonoesters.

Genes annotated directly (3):
- CTRG_00935 (3'-5'-exodeoxyribonuclease): enables, IEA
- CTRG_05609 (putative endodeoxyribonuclease): enables, IEA
- DAL1 (allantoinase): enables, IEA

Further genes annotated to more specific terms (1):
DNA2

Identifier: GO:0016888
Synonyms: endodeoxyribonuclease activity, producing 5' phosphomonoesters; endodeoxyribonuclease activity, producing 5'-phosphomonoesters
Parent terms: is a DNA endonuclease activity; is a hydrolase activity, acting on ester bonds
Child terms with annotated genes: 5'-flap endonuclease activity (1)
